SW1116
Homo sapiens, Harmonizome dataset COSMIC Cell Line Gene Mutation Profiles

Set type: cell line
Association: gene-cell line associations by mutation of gene in cell line
Measurement: gene mutation by data aggregation

Genes (423):
KIAA1671, FRG1, AGO2, ZNF429, BCOR, C3, IFT122, OR5I1, CLEC14A, DHX38, ZSCAN5DP, CLN6, SYNE2, OR4C46, OR10G6, CREB1, RPE65, ZNF608, CCDC82, BSCL2, TTC39A, MINDY4, HSPG2, ANKRD55, STIM2,
SERP1, VLDLR, TNRC6A, CACNA1A, IFIT2, HECTD2, MAS1L, NEK3, PLOD2, MYSM1, PDE6B, CATSPERB, RANBP17, PKHD1, KLHL28, A2ML1, TLR9, POGZ, FILIP1, CCDC77, TNXB, ACOT2, RCSD1, RALGAPA1, TIMD4,
NOTUM, CAPG, RP1, EPS15L1, HDX, RCN1, DNAI1, MAP2K3, GPR179, EGFR, KRT28, TFAP2D, OR4C16, PREX2, LMTK2, F8, CHD6, IFIT3, TMEM209, JAK1, KRT76, DHX58, SYT8, SBK1, IQCE,
PCDHA4, FHOD1, CILP, ZNF318, ZDBF2, NRG4, MECOM, CARD11, SSX5, KATNIP, SPTA1, SANBR, AP4E1, WFS1, GABRA6, MAGEC1, TNRC6C, SIN3A, ARFGAP1, MXRA5, H3-3A, OR5M3, KIF14, TBC1D31, ZMYND8,
TMPRSS11A, NFXL1, PCSK5, ITGA8, KRTAP19-8, VCL, OSBPL10, PIEZO2, KDM3A, ZNF22, BMPER, TM2D2, STXBP5L, TPCN2, RNF216, SHTN1, BASP1, SAMD14, BCO2, TMCC3, DSCAML1, CSF2RB, SUCNR1, BPI, ZIC3,
SLC3A2, CDH18, TMPRSS11E, NUDT18, KANSL1, OR5AN1, SPECC1, ALMS1, TRIM49B, KRT84, HYDIN, FAM151A, ADCY3, FLG2, ERCC5, TECPR2, KLHL4, OR8K5, VPS13A, PPP4R4, CWH43, CCDC91, RNF40, APOB, OR8D1,
ZMAT4, PLA2G3, DTNB, NUMA1, COL7A1, GREB1, ZKSCAN7, NRP2, CSMD2, MNMIP1, MCM2, COL15A1, DNAH2, ARHGEF26, ZNF714, SLC25A20, ZDHHC11, SMG5, TMEM174, SPHKAP, FAM185A, ELF3, SLC6A13, HAVCR1, MAP4K1,
CD1D, USP53, BPTF, CDCA7, HOXB6, IFNG, ROBO1, OR4A15, APC, IGHMBP2, BANK1, PPAN-P2RY11, ZNF185, ALOX5, CRIPAK, CYP3A5, TXK, GZMH, OR5D16, SLC8B1, EIF4G1, KRTAP10-10, HK3, ACMSD, RIMS1,
DGKD, SLC18A3, TRNT1, EIF4G3, HS3ST4, OR6N1, EPHA3, DNAH6, CDH9, TPTE2, ACTN1, LRRN3, MICU1, ESR1, TIAM1, MIDN, LAT, PCDHA10, TTLL8, SP3, CLDN17, PGBD1, FYB1, ADGRV1, SLC11A2,
GOLGA1, LRRC18, MLPH, C8B, PDE6C, LRP1B, GPR155, CCNYL3, P4HA2, SH3BP5, POU5F1B, ZNF43, FBN1, TSC22D1, SCN7A, PPP1R16B, KCNIP4, SLC4A11, NFATC1, ACSM2A, RYR3, MYLK3, IRF9, MYO10, ADAMTS12,
ADAD2, P2RY11, DPYSL3, CTNND2, EPHB2, CCL8, MDH1, TMEM135, ATP8B4, CACHD1, CYRIA, ITGAD, BCL6, ARHGAP5, JARID2, BIN1, PAM, ZNF827, OR4A47, SACK1H, GTF3C3, ABCA3, BNIP3, LINC00207, KRAS,
AMPH, PLXNB2, ALS2, NRXN1, PABPC5, CCDC63, TBX19, ZNF423, COL11A1, CYP4B1, WWP1, GAP43, SLC6A18, MAD2L2, ZNF579, SLC16A14, ENPP6, MGAT5, STRN4, PTOV1, FAT1, SDK1, NOS1, PCSK1, WDR88,
TTN, ANKMY1, OR14J1, BCAN, SERINC5, VWCE, NEB, CRAT, SMG7, TP53, RDH5, GLI3, LGALS4, DHRS4L2, MAP3K5, ATP9A, GJA9, ACACB, ANO5, CPA5, SLITRK4, ANKFY1, NXPE4, INTS10, TRADD,
APOL2, TMOD3, TEAD2, RPGR, SLC35G5, SLC17A6, TRPV4, TPTE, NLRP10, PGLYRP4, CD2AP, CHERP, PCDHB2, ST3GAL3, FBXW12, ZCCHC24, SCN10A, CPS1, MUC4, ENTPD6, FOLH1, ASXL1, SLC39A10, MUS81, MAN2B2,
OPCML, ADARB1, DCP1A, SPEG, CACNB1, PCLO, CNTN5, LRIT3, TMCO5A, SPTBN2, MAML2, TPH2, ANKRD53, FBXO38, TMEM222, PTPRT, FEM1C, DNAH5, NBN, TRPC7, ESYT3, MCM10, OR5K4, PRRC2A, ITIH6,
RXFP2, XPO6, WDR17, PTPRU, OR6N2, PCDHA13, PLEKHA7, NEK9, MTRF1L, CDH10, MORN2, HLA-C, SPEF2, IL33R, ZNF214, OBSCN, HIVEP3, GABRP, SEMA4G, RFTN2, FSHR, SMPX, NXF5, CDH12, CORO1C,
CNTLN, COL24A1, MUC16, TMEM132D, TPO, ARHGAP28, FBXW7, GMPPA, TCF4, RPN2, ZNF354B, MBD2, THADA, WNK3, ZFHX2, ADAMTS20, GDF3, CEP128, MYO1E, KMT2D, CDH26, AP3B1, LOXHD1
